# hypogonadotropic hypogonadism 23 with or without anosmia

Organism: Rattus norvegicus
Source: Alliance of Genome Resources disease annotations
Evidence codes: IEA electronic annotation

A hypogonadotropic hypogonadism that has material basis in homozygous or compound heterozygous mutation in the LHB gene on chromosome 19q13.

Associated genes (1):
- Lhb (luteinizing hormone subunit beta): implicated via orthology, IEA based on LHB (Hsa)

Identifier: DOID:0090091
Synonyms: 46,XY disorder of sex development due to LHB deficiency; 46,XY disorder of sex development due to luteinizing hormone subunit beta deficiency; 46,XY DSD due to LHB deficiency; 46,XY DSD due to luteinizing hormone subunit beta deficiency; fertile eunuch syndrome; HH23
Parent terms: is a autosomal recessive disease; is a hypogonadotropic hypogonadism; is a syndrome; is a eunuchism
